microRNA set: NONHSAG020795
Species: Homo sapiens
Database: miEAA, NPInter mature

microRNAs (4):
hsa-miR-214-5p, hsa-miR-331-3p, hsa-miR-346, hsa-miR-491-3p
